# rough endoplasmic reticulum (GO:0005791)

Organism: Mus musculus
Source: miEAA, GO Annotations indirect mature

microRNAs (119):
mmu-let-7a-5p mmu-let-7b-5p mmu-let-7c-5p mmu-miR-106a-5p mmu-miR-1191a mmu-miR-1198-5p mmu-miR-122-5p mmu-miR-124-3p mmu-miR-124-5p mmu-miR-125b-5p mmu-miR-1264-3p mmu-miR-126a-5p mmu-miR-129-5p mmu-miR-132-3p mmu-miR-135a-5p mmu-miR-136-5p mmu-miR-149-5p mmu-miR-155-5p mmu-miR-15a-5p mmu-miR-16-5p mmu-miR-17-5p mmu-miR-181a-5p mmu-miR-1892 mmu-miR-1912-3p mmu-miR-1933-3p
mmu-miR-1943-5p mmu-miR-1948-3p mmu-miR-1954 mmu-miR-1958 mmu-miR-1968-5p mmu-miR-199a-5p mmu-miR-19b-3p mmu-miR-1a-3p mmu-miR-200b-3p mmu-miR-200c-3p mmu-miR-203-3p mmu-miR-204-5p mmu-miR-20a-5p mmu-miR-21a-3p mmu-miR-223-3p mmu-miR-24-3p mmu-miR-26a-5p mmu-miR-27a-5p mmu-miR-297a-5p mmu-miR-297b-3p mmu-miR-297b-5p mmu-miR-297c-5p mmu-miR-301b-3p mmu-miR-3061-3p mmu-miR-3074-5p
mmu-miR-3097-3p mmu-miR-30e-5p mmu-miR-3100-5p mmu-miR-3102-5p mmu-miR-323-3p mmu-miR-324-3p mmu-miR-329-3p mmu-miR-33-5p mmu-miR-340-5p mmu-miR-342-3p mmu-miR-343 mmu-miR-344d-3p mmu-miR-344e-3p mmu-miR-3473c mmu-miR-34b-5p mmu-miR-362-3p mmu-miR-362-5p mmu-miR-369-3p mmu-miR-370-3p mmu-miR-374b-5p mmu-miR-374c-5p mmu-miR-377-3p mmu-miR-381-3p mmu-miR-383-5p mmu-miR-410-3p
mmu-miR-425-5p mmu-miR-429-3p mmu-miR-434-3p mmu-miR-448-3p mmu-miR-450b-3p mmu-miR-466a-3p mmu-miR-466d-3p mmu-miR-466d-5p mmu-miR-466e-3p mmu-miR-466f-3p mmu-miR-466h-3p mmu-miR-466i-3p mmu-miR-466i-5p mmu-miR-466k mmu-miR-466l-3p mmu-miR-466l-5p mmu-miR-466n-3p mmu-miR-467f mmu-miR-467g mmu-miR-488-3p mmu-miR-5101 mmu-miR-511-3p mmu-miR-5119 mmu-miR-539-3p mmu-miR-539-5p
mmu-miR-541-5p mmu-miR-615-5p mmu-miR-665-3p mmu-miR-669b-5p mmu-miR-669g mmu-miR-669m-3p mmu-miR-675-3p mmu-miR-690 mmu-miR-694 mmu-miR-717 mmu-miR-741-3p mmu-miR-743b-5p mmu-miR-758-3p mmu-miR-760-5p mmu-miR-7a-1-3p mmu-miR-7a-2-3p mmu-miR-7b-5p mmu-miR-9-5p mmu-miR-92a-3p
